CDK10 (Homo sapiens): relations recorded in curated interaction databases

CDK10 interacts with AARSD1 (IntAct) [PMID 25036637]; ACTA2 (IntAct/BioGRID) [PMID 28514442, 33961781]; ACTB (IntAct/BioGRID) [PMID 28514442]; ACTBL2 (IntAct/BioGRID) [PMID 28514442, 33961781]; AFF3 (BioGRID) [PMID 36736316]; ARGLU1 (IntAct) [PMID 30698747]; C2CD5 (BioGRID) [PMID 36736316]; CABLES1 (BioGRID) [PMID 36736316]; CABLES2 (BioGRID) [PMID 36736316]; CACYBP (IntAct/BioGRID) [PMID 32707033]; CCNA2 (BioGRID) [PMID 36736316]; CCNE2 (BioGRID) [PMID 36736316]; CCNJL (BioGRID) [PMID 36736316]; CCNQ (IntAct/BioGRID) [PMID 24218572, 36736316]; CCNT1 (BioGRID) [PMID 36736316]; CCR4 (IntAct/BioGRID) [PMID 28298427]; CCT2 (IntAct/BioGRID) [PMID 28514442, 33961781]; CCT6B (BioGRID) [PMID 33961781]; CDC37 (IntAct/BioGRID) [PMID 25036637, 33961781]; ECM1 (IntAct/BioGRID) [PMID 32707033]; ETS2 (IntAct/BioGRID/HPRD) [PMID 11313931, 18242510, 24218572]; FBXO7 (BioGRID) [PMID 27503909]; FIBP (BioGRID) [PMID 36736316]; FKBP5 (BioGRID) [PMID 33961781]; GMNN (BioGRID) [PMID 36736316].
CDK10 interacts with GTF2H2 (BioGRID) [PMID 36736316]; GTF2H2C (BioGRID) [PMID 36736316]; GTF2H2C_2 (BioGRID) [PMID 36736316]; H2AZ1 (IntAct/BioGRID) [PMID 32707033]; HSP90AA1 (IntAct/BioGRID) [PMID 32707033]; HSP90AB1 (IntAct/BioGRID) [PMID 22939624, 32707033]; HSPA8 (IntAct/BioGRID) [PMID 28514442, 33961781]; INA (IntAct/BioGRID) [PMID 32707033]; INTS1 (BioGRID) [PMID 36736316]; LRATD2 (BioGRID) [PMID 26186194]; MGMT (BioGRID) [PMID 16226712]; MLLT1 (BioGRID) [PMID 36736316]; NUDCD3 (IntAct) [PMID 25036637]; PDCD5 (IntAct/BioGRID) [PMID 32707033]; PIN1 (IntAct/BioGRID) [PMID 22158035]; PLS1 (BioGRID) [PMID 26186194]; PRKD2 (IntAct/BioGRID) [PMID 26496610]; PTGES3L-AARSD1 (IntAct) [PMID 25036637]; RALY (IntAct/BioGRID) [PMID 32707033]; RBL1 (BioGRID) [PMID 36736316]; RBL2 (BioGRID) [PMID 36736316]; RNASEH2A (BioGRID) [PMID 26186194]; RNF115 (BioGRID) [PMID 22315970]; SEMG2 (IntAct/BioGRID) [PMID 23602568]; SKP1 (BioGRID) [PMID 36736316].
CDK10 interacts with SNRPC (IntAct/BioGRID) [PMID 32707033]; STIP1 (IntAct/BioGRID) [PMID 25036637, 32707033]; SUGT1 (IntAct/BioGRID) [PMID 32707033]; TADA2A (BioGRID) [PMID 20508642]; TFDP2 (BioGRID) [PMID 36736316]; TMEM94 (BioGRID) [PMID 36736316]; TTC14 (BioGRID) [PMID 33961781, 36736316].
CDK10 is in a complex with CCNQ (IntAct) [PMID 14681455].